microRNA set: ZNF750
Species: Homo sapiens
Database: miEAA, TransmiR Transcription factors precursor

microRNAs (102):
- hsa-mir-10393
- hsa-mir-10394
- hsa-mir-103a-2
- hsa-mir-1178
- hsa-mir-12117
- hsa-mir-12118
- hsa-mir-12121
- hsa-mir-12122
- hsa-mir-12136
- hsa-mir-1238
- hsa-mir-1255b-2
- hsa-mir-1277
- hsa-mir-1278
- hsa-mir-1282
- hsa-mir-1293
- hsa-mir-148b
- hsa-mir-181c
- hsa-mir-181d
- hsa-mir-1976
- hsa-mir-200a
- hsa-mir-200b
- hsa-mir-21
- hsa-mir-22
- hsa-mir-26b
- hsa-mir-31
- hsa-mir-3121
- hsa-mir-3122
- hsa-mir-3181
- hsa-mir-335
- hsa-mir-33b
- hsa-mir-3615
- hsa-mir-3646
- hsa-mir-3677
- hsa-mir-378d-2
- hsa-mir-378h
- hsa-mir-4256
- hsa-mir-4258
- hsa-mir-4259
- hsa-mir-4260
- hsa-mir-429
- hsa-mir-4312
- hsa-mir-4323
- hsa-mir-4434
- hsa-mir-4438
- hsa-mir-4485
- hsa-mir-4505
- hsa-mir-4511
- hsa-mir-455
- hsa-mir-4648
- hsa-mir-4721
- hsa-mir-4729
- hsa-mir-4733
- hsa-mir-4754
- hsa-mir-4761
- hsa-mir-4762
- hsa-mir-4765
- hsa-mir-4802
- hsa-mir-4803
- hsa-mir-5001
- hsa-mir-5088
- hsa-mir-548e
- hsa-mir-5572
- hsa-mir-5689
- hsa-mir-569
- hsa-mir-571
- hsa-mir-582
- hsa-mir-606
- hsa-mir-623
- hsa-mir-6509
- hsa-mir-6510
- hsa-mir-6513
- hsa-mir-6721
- hsa-mir-6727
- hsa-mir-6728
- hsa-mir-6734
- hsa-mir-6737
- hsa-mir-6756
- hsa-mir-6767
- hsa-mir-6777
- hsa-mir-6791
- hsa-mir-6798
- hsa-mir-6812
- hsa-mir-6814
- hsa-mir-6815
- hsa-mir-6827
- hsa-mir-6833
- hsa-mir-6844
- hsa-mir-6852
- hsa-mir-6853
- hsa-mir-6866
- hsa-mir-6882
- hsa-mir-6889
- hsa-mir-6892
- hsa-mir-711
- hsa-mir-7703
- hsa-mir-8059
- hsa-mir-922
- hsa-mir-933
- hsa-mir-936
- hsa-mir-937
- hsa-mir-940
- hsa-mir-9898
